Organism: Candidozyma auris
Source: Gene Ontology annotations
Aspect: biological process
Evidence codes: IEA electronic annotation

Genes annotated directly: acts upstream of or within, IEA (47):
CJI97_001811, B9J08_002268, CJI97_002112, B9J08_004649, B9J08_002851, CJI97_004277, CJI97_003149, CJI97_002480, B9J08_003411, CJI97_003454, CJI97_001598, B9J08_000275, CJI97_000660, B9J08_001909, B9J08_000480, CJI97_001694, CJI97_004803, B9J08_003435, CJI97_001621, CJI97_004426, CJI97_004949, B9J08_002568, B9J08_003077, B9J08_000598, CJI97_004670,
CJI97_002907, CJI97_002558, CJI97_005213, B9J08_004503, CJI97_003667, CJI97_003415, CJI97_003240, CJI97_005538, CJI97_003486, CJI97_001821, B9J08_004363, CJI97_000600, CJI97_000495, B9J08_002749, B9J08_001819, CJI97_002284, B9J08_005129, CJI97_000613, CJI97_003872, CJI97_003879, CJI97_003509, CJI97_000276

Further genes annotated to more specific terms (26):
B9J08_000658, B9J08_001152, B9J08_001647, B9J08_002160, B9J08_002337, B9J08_002430, B9J08_002431, B9J08_002455, B9J08_002645, B9J08_002673, B9J08_002736, B9J08_002996, B9J08_003168, B9J08_003243, B9J08_003335, B9J08_003689, B9J08_004068, B9J08_004240, B9J08_004371, B9J08_004392, B9J08_004647, B9J08_004948, CJI97_000143, CJI97_002698, CJI97_004596,
UBR2

GO term: ubiquitin-dependent protein catabolic process
The chemical reactions and pathways resulting in the breakdown of a protein or peptide by hydrolysis of its peptide bonds, initiated by the covalent attachment of a ubiquitin group, or multiple ubiquitin groups, to the protein.
Identifier: GO:0006511
Synonyms: ubiquitin-dependent protein breakdown; ubiquitin-dependent protein catabolism; ubiquitin-dependent protein degradation; ubiquitin-dependent proteolysis
Parent terms: is a modification-dependent protein catabolic process
Child terms with annotated genes: protein arginylation (1); proteasome-mediated ubiquitin-dependent protein catabolic process (16); ubiquitin-dependent protein catabolic process via the multivesicular body sorting pathway (11)
